Organism: Homo sapiens
Source: ChEA3 tissue library, adipose
Content: genes co-expressed with the factor in samples of this tissue

Co-expressed genes (300):
RAB11FIP1P1, CBL, RGPD8, CBFA2T2, MCM8, ZC3H13, CHD6, TPM3P9, UBR2, UBXN7, RALGAPB, TBC1D5, USP48, WNK1, LINC02210, ZNF844, MAML2, SFMBT2, RABGAP1L, KDM3A, SFXN2, NUP153, ZNF609, RAB11FIP4, RUBCN,
GFRA1, ARHGEF11, BOD1L1, SPATA6, BCORL1, RAD50, WIPF2, GOLGB1, SPEN, EP300, DGKH, SRRM1, SYNRG, CEP89, QSER1, KMT2A, SIN3A, BPTF, ERC1, RCOR1, GPATCH8, ZNF44, USP37, RTTN, CDC42BPA,
ZCCHC8, RYR3, C15orf40, TUT4, XRN1, NOL8, MACROD2, CRACR2A, ZNF592, PEAK1, SLF2, NCOR1, CEP250, DUOX1, TPR, ZNF382, U2SURP, LRRC37A16P, ZNF792, NCOA2, MTSS1, CBX5, ZNF253, SETDB2, KDM3B,
PRDM2, ZNF621, RP11-274B21.1, PAXIP1, ASH1L, GON4L, BMPR1A, CRNKL1, USF3, TJP1, NPIPB4, KAT6B, PCM1, SEC24B, ATXN7L1, CEP95, CCDC66, ZNF471, ZNF587, AFF1, EGFR, STAG3L3, TESPA1, MTMR3, ZFHX4,
PHF3, CLASP1, HELZ, ELK4, MRTFB, ABI2, UTRN, BRWD3, GIGYF2, HIVEP1, CHRNA7, BDP1, PUM1, LTO1, ANKRD17, NIPBL, WDFY3, GCOM1, CRYBG3, SIRT5, RASSF9, AFF4, RUNX1T1, HIF1AN, SMARCC1,
STAG3, ZNF345, ZNF561, NSD3, CREBBP, CREB5, ICE1, RAB22A, AKAP9, SASH1, ARHGEF12, KIF13A, NHS, VPS13B, EIF2AK2, MED28, RSF1, NHSL2, ZNF169, NME7, KMT2C, ARHGAP21, DCAF12, BICRAL, KCNC4,
NF1, FAM221A, NCOA6, NR2C2, CARF, NCOA1, MED13L, ZKSCAN1, GATAD2B, ZNF419, RLF, KMT2E, AAK1, SETD5, MYCBP2, ASXL2, NRDE2, BRD10, ZNF280D, ARNT, TAB3, ZNF236, SPRY3, RNF115, KMT2D,
AKAP11, SNRNP200, DOP1B, ITSN2, YLPM1, CHD8, MAML3, ZNF493, KIF1B, PTPN14, MAPKAPK5, HPS4, CFLAR, ALMS1, CTCF, HECTD4, CYP4F11, EP400P1, RP11-452N17.1, SP1, DNM1, STX17, SBF2, EEIG2, TCEANC2,
SCAPER, NPAT, GAPVD1, PCDHB13, PLEKHM3, PRPF8, ATXN2, MED14, CSNK2A2, UBN2, SMCR8, ZNF292, A2ML1, ZNF850, PHACTR4, SP140L, ZNF347, PDS5B, SMARCA2, TEAD1, PTK2, GIT2, BLTP1, SMARCC2, ZNF217,
CHST6, PCNT, SOX5, EEF1AKMT3, ZBTB37, DICER1, LYST, RP11-402K9.1, ZMYM4, MSH5, ZNF532, SSH2, MTCL2, NUP214, WDFY2, TTC3, FNDC3B, WDR73, SRCAP, TNRC18P1, MLLT10, BMPR2, FGD4, MBD5, ZZEF1,
ARHGAP35, AC024560.3, ANKHD1-EIF4EBP3, ARID4A, ZNF264, EPG5, NFAT5, CPAP, HECTD2, ZFYVE26, KANSL1, ZNF385D, MTR, RBM28, GOLGA8R, BRAF, RNF20, ATF7IP, LRIG2, CREB3L2, ZNF142, HERC1, SMC1A, SYNE2, UBR5,
DRAXIN, EMSY, TACC1, ZSCAN30, MPV17L, PHF21A, AGO1, TBL1X, KDM7A, IPO11, SLMAP, SPDYE16, SYTL2, SLFN5, LARP4B, SMG1, ZNF766, ZBTB43, ZNF566, CDK12, CNOT4, RP11-677N16.1, IGF1R, FAM106A, MED13

Transcription factor: ZNF318 (zinc finger protein 318)
